Organism: Mus musculus
Source: Mouse Genome Informatics, Mammalian Phenotype annotations of single-gene genotypes

Genes whose perturbation gives this phenotype (3):
- D930028M14Rik (RIKEN cDNA D930028M14 gene): D930028M14Rik<tm1a(EUCOMM)Wtsi>/D930028M14Rik<tm1a(EUCOMM)Wtsi>
- Psph (phosphoserine phosphatase): Psph<tm1a(EUCOMM)Hmgu>/Psph<tm1a(EUCOMM)Hmgu>
- Trp53bp2 (transformation related protein 53 binding protein 2): Trp53bp2<tm1Xlu>/Trp53bp2<tm1Xlu> PMID:27447114

Phenotype: absent abducens nerve
absence of the sixth cranial nerve, which originates in the abducens nucleus of the pons and sends motor fibers to the lateral rectus muscles of the eye
Identifier: MP:0013849
Synonyms: absent CN-VI
Parent terms: is a abnormal abducens nerve morphology
